Gene list: Kupffer Cells
Species: Homo sapiens
Database: Enrichr library PanglaoDB Augmented 2021
Set type: marker genes of a cell type
Resource: https://panglaodb.se/

Genes (137):
ADGRE1, AIF1, AOAH, APOBR, AQP9, BIN2, C1orf162, C1QA, C1QB, C1QC, C3AR1, C5AR1, CCR1, CCR5, CD14, CD163, CD300A, CD300C, CD300LB, CD300LF, CD38, CD4, CD53, CD86, CHIT1,
CLEC10A, CLEC12A, CLEC1B, CLEC4E, CLEC4F, CLEC4G, CLEC5A, CLEC7A, CSF1R, CSF2RB, CSF3R, CTSS, CYBB, CYTH4, DNASE1L3, DOK2, FCER1G, FCGR2A, FCGR2B, FCGR2C, FCGR3A, FCN1, FGD2, FGL2, FGR,
FOLR2, FPR1, FPR2, FTL, G6PD, GPIHBP1, HAVCR2, HCK, HFE, HK3, HLA-DRA, IGSF6, IL10RA, IL1B, IRF7, ITGAM, ITGAX, ITGB2, JAML, LAPTM5, LCP2, LGALS9, LILRA1, LILRB1, LILRB2,
LILRB3, LILRB4, LRRC25, LST1, LY86, LYZ, MARCO, MMP13, MNDA, MPEG1, MPO, MS4A14, MS4A4A, MS4A6A, MS4A7, MSR1, MYO1F, NCF1, NCF1B, NCF1C, NCF2, NCF4, NFAM1, NR2F6, OSM,
P2RY13, PARVG, PILRA, PLEK, PLTP, PPARA, PPARD, PROK2, PTAFR, RNASE6, S100A9, SASH3, SIGLEC1, SIGLEC14, SIGLEC5, SIGLEC7, SIGLEC9, SIRPB2, SLC11A1, SLC15A3, SLC40A1, SPI1, SPIC, STARD5, TIMD4,
TLR2, TLR4, TLR8, TLR9, TNF, TNFRSF1B, TREM1, TYMP, TYROBP, VDR, VSIG4, WDFY4
